Organism: Homo sapiens
Source: Harmonizome dataset HPO Gene-Disease Associations
Set type: phenotype
Association: gene-phenotype associations by mapping disease genes to disease phenotypes
Measurement: association by data aggregation

Genes (24):
BRAT1, BSCL2, C9orf72, CHMP2B, CSF1R, CTSD, FUS, GRN, HTT, KCNT1, MAPT, NPC1, PDYN, PIGA, PLA2G6, POLG, PRNP, PSAP, PSEN1, SCO2, SERPINI1, SLC9A6, TBP, VAPB

Gene list: neuronal loss in central nervous system
This finding can be demonstrated by neuropathology. (Human Phenotype Ontology, HP_0002529)
Link: http://compbio.charite.de/hpoweb/showterm?id=HP:0002529
